Organism: Schizosaccharomyces pombe
Source: PomBase single-locus phenotype annotations

Genes whose perturbation gives this phenotype (6):
- atf1 (Atf-CREB family transcription factor Atf1): atf1-10D/E (amino_acid_mutation, Not assayed or wild type, Substance quantification) PMID:33225241
- hba1 (Ran GTPase-binding protein Hba1): hba1delta (deletion, Western blot assay) PMID:22344694
- mas5 (DNAJ domain-containing protein Mas5): mas5delta (deletion, Substance quantification) PMID:33225241
- pap1 (DNA-binding transcription factor, oxidative stress-responsive Pap1/Caf3): pap1-C532T (amino_acid_mutation, Not assayed or wild type, Western blot assay) PMID:23525001; pap1-C523A,C532T (amino_acid_mutation, Not assayed or wild type, Western blot assay) PMID:23525001; pap1-C278A (amino_acid_mutation, Not assayed or wild type, Western blot assay) PMID:23525001; 2 more
- pyp1 (protein tyrosine phosphatase Pyp1): pyp1delta (deletion, Substance quantification) PMID:33225241
- tpx1 (thioredoxin peroxidase Tpx1): tpx1delta (deletion, Western blot assay) PMID:24521463; tpx1delta (deletion, Western blot assay) PMID:24268782

Phenotype: abolished protein oxidation during cellular response to hydrogen peroxide
A cellular process phenotype observed in the vegetative growth phase of the life cycle in which the oxidation of one or more specific proteins, or of specific protein sites, does not occur during a cellular response to hydrogen peroxide.
Identifier: FYPO:0003228
Synonyms: abolished protein oxidation during cellular response to H2O2; abolished protein oxidation during cellular response to hydrogen peroxide during vegetative growth; protein oxidation abolished during cellular response to hydrogen peroxide during vegetative growth
Parent terms: is a abolished protein modification during vegetative growth
